nBAF complex
Homo sapiens, miEAA, miRPathDB GO Cellular component mature

microRNAs (2):
hsa-let-7b-5p hsa-miR-1-3p
